Organism: Homo sapiens
Source: miEAA, NPInter mature

microRNAs (4):
- hsa-miR-361-3p
- hsa-miR-374b-3p
- hsa-miR-369-3p
- hsa-miR-374a-3p

microRNA set: PPWD1
